Gene list: fatty acid transporter activity
Species: Homo sapiens
Database: Harmonizome dataset GO Molecular Function Annotations
Description: Enables the directed movement of fatty acids into, out of or within a cell, or between cells. Fatty acids are aliphatic monocarboxylic acids liberated from naturally occurring fats and oils by hydrolysis. (Gene Ontology, GO_0015245)
Link: http://amigo.geneontology.org/amigo/term/GO:0015245
Set type: molecular function
Association: gene-molecular function associations from curated gene annotations
Measurement: association by literature curation

Genes (9):
ABCD1, FABP1, FABP3, SLC22A9, SLC27A1, SLC27A2, SLC27A4, SLC27A5, SLCO2A1
